Organism: Homo sapiens
Source: Orphanet rare diseases and associated genes

Associated genes (1):
- TRMT10C (tRNA methyltransferase 10C, mitochondrial RNase P subunit): disease-causing germline mutation(s), PMID:27132592

Disease: Combined oxidative phosphorylation defect type 30
A rare mitochondrial oxidative phosphorylation disorder characterized by neonatal onset of hypotonia, feeding difficulties, deafness, and early fatal respiratory failure. Cardiac and liver involvement has been reported. Serum lactate is increased, and metabolic studies show decreased activity of mitochondrial respiratory complexes I and IV in skeletal muscle.
Identifier: ORPHA:478042
Parent terms: is a Mitochondrial disorder due to a defect in mitochondrial protein synthesis; is a Neurometabolic disease
